Organism: Homo sapiens
Source: Probes & Drugs

Targets (7):
- ALDH1A1 (aldehyde dehydrogenase 1 family member A1): biochemical pActivity 5.45
- MAPT (microtubule associated protein tau): biochemical pActivity 5.55
- NPC1 (NPC intracellular cholesterol transporter 1): biochemical pActivity 5.4
- RAB9A (RAB9A, member RAS oncogene family): biochemical pActivity 5.5
- RORC (RAR related orphan receptor C): biochemical pActivity 6.0
- SMN1 (survival of motor neuron 1, telomeric): biochemical pActivity 4.95
- THRB (thyroid hormone receptor beta): biochemical pActivity 5.65

Compound: PD226146
